# Retinal disease

Organism: Homo sapiens
Source: Enrichr library Jensen DISEASES
Set type: genes associated with a disease
Resource: http://diseases.jensenlab.org/

Genes (21):
CCNL1, PLXDC2, MPRIP, KCNK1, KLHDC7A, ZBTB18, VEPH1, RBFOX1, KIAA0825, HS6ST3, MYSM1, TNFSF4, FSTL5, CREB5, TCF4, UST, ARHGAP22, OSCP1, UCHL3, ZWINT, INSR
